regulation of cardiolipin metabolic process
Saccharomyces cerevisiae S288C, Gene Ontology annotations

Any process that modulates the frequency, rate or extent of cardiolipin metabolic process.

Identifier: GO:1900208
Synonyms: regulation of cardiolipin metabolism
Parent terms: is a regulation of phospholipid metabolic process
Regulates: regulates cardiolipin metabolic process
Aspect: biological process
Evidence codes: IGI genetic interaction

Genes annotated directly (1):
- MDM31 (Mdm31p): involved in, IGI with MDM10 PMID:22403410; IGI with MDM34 PMID:22403410; IGI with MMM1 PMID:22403410; IGI with MDM12 PMID:22403410
